PMC4271727-dddt-8-2555.pdf-15-JAK3 JAK3
Homo sapiens, Enrichr library Rummagene kinases

Study: PMC4271727
Set type: gene sets mined from supplementary tables of open-access papers
Resource: https://rummagene.com/

Genes (16):
ADH5 ABO YWHAZ ADH1B HEXA CRYZ HSD11B1 TREM1 CA1 AKT1 ADH1C DHFR ST14 CRP ADH1A DHFR2
